microRNA set: CHSY1
Species: Homo sapiens
Database: miEAA, miRTarBase mature

microRNAs (45):
- hsa-miR-1-3p
- hsa-miR-106a-5p
- hsa-miR-106b-5p
- hsa-miR-1207-5p
- hsa-miR-124-3p
- hsa-miR-17-5p
- hsa-miR-197-3p
- hsa-miR-20a-5p
- hsa-miR-20b-5p
- hsa-miR-221-3p
- hsa-miR-3200-5p
- hsa-miR-3609
- hsa-miR-3689d
- hsa-miR-3714
- hsa-miR-375-3p
- hsa-miR-3910
- hsa-miR-4251
- hsa-miR-4329
- hsa-miR-4477a
- hsa-miR-4736
- hsa-miR-4763-3p
- hsa-miR-4795-5p
- hsa-miR-4796-3p
- hsa-miR-506-3p
- hsa-miR-5093
- hsa-miR-5197-5p
- hsa-miR-519d-3p
- hsa-miR-526b-3p
- hsa-miR-548ah-5p
- hsa-miR-5582-5p
- hsa-miR-570-3p
- hsa-miR-651-3p
- hsa-miR-655-5p
- hsa-miR-657
- hsa-miR-6753-5p
- hsa-miR-6761-5p
- hsa-miR-6807-5p
- hsa-miR-6851-5p
- hsa-miR-7-1-3p
- hsa-miR-7-2-3p
- hsa-miR-7113-5p
- hsa-miR-7150
- hsa-miR-9-5p
- hsa-miR-93-5p
- hsa-miR-9500
